# vacuolar proton-transporting V-type ATPase, V1 domain

Organism: Danio rerio
Source: Gene Ontology annotations
Aspect: cellular component
Evidence codes: IBA biological aspect of ancestor; IEA electronic annotation

The V1 domain of a proton-transporting V-type ATPase found in the vacuolar membrane.

Genes annotated directly (1):
- atp6v1h (ATPase H+ transporting V1 subunit H): part of, IEA; IBA

Genes annotated directly: part of, IBA (6):
atp6v1c2 atp6v1ab atp6v1e1a atp6v1g1 atp6v1c1a atp6v1c1b

Identifier: GO:0000221
Synonyms: vacuolar hydrogen ion-transporting ATPase V1 domain
Parent terms: is a proton-transporting V-type ATPase, V1 domain; part of vacuolar proton-transporting V-type ATPase complex
